Set: MP_ABNORMAL_CYST
Species: Mus musculus
Database: MSigDB 2026.2.Mm, Mammalian Phenotype Ontology
Description: presence of one or more abnormal membranous sacs in one or more organs or tissues of the body
Exact source: MP:0031310

Members (292):
Vti1b, Zc3hc1, Tbc1d32, Nek8, Odad2, Gcnt2, Ace, Fmn1, Rpgrip1l, Wt1, Cc2d2a, Ybx2, Klrb1, Cntrl, Cdkn2c, Sptbn1, Cyp11b1, Adamts1, Pcnt, Atp8b1, Grip1, Trp63, Glyr1, Gja1, Fryl,
4933434E20Rik, Cct8l1, Cdc73, Pkd2, Polb, Foxn1, Wdpcp, Tmem132a, Ift27, Dspp, Gas2l2, Ccdc39, Mos, Tbx6, Tgfb2, Gpa33, H3f3b, Nr1h3, Enam, Drd2, Fgfr2, Tsc1, Spp1, Arl3, Foxc1,
Aqp11, Gpr39, Acsl4, Arhgdia, Nfia, Chd2, Wnt9b, Six6, Actn4, Slc25a20, Capza2, Ranbp9, Col4a1, Nphs1, Hmx2, Ephb4, Plxnd1, Umod, Zmym2, Myoz1, Slc3a1, Lgmn, Tulp4, Fam72a, Tns1,
Msh5, Fmr1, B9d2, Hr, Bbs2, Brip1, Akt2, Qrich1, Nphp3, Invs, Robo1, Bicc1, Auts2, Slc9a1, Ret, Nobox, Mtss1, Car2, Pkd1, Robo2, Dnm2, Ltbp3, Tfap2b, Jade3, Dchs1,
Mrgprb2, Dlg5, Sclt1, Dnah11, Dsc1, Nacc1, Ppil1, Cav1, Trak1, Agtr1a, Helq, Pdgfrb, Lamc1, Men1, Plekhm1, Pcsk6, Fat4, B9d1, Pax2, Cfap53, Smg9, Mks1, Fshr, Mafb, Wars1,
Col4a2, Lin7c, Dctn5, Igf2, Cep55, Bmp7, Morc2a, Tmem218, Prkdc, Kit, Mitf, Ptk7, Syt1, Ptgs2, Fgf13, Txndc15, Clec7a, Hoxa13, Cep290, Uox, Rxra, Spata22, Crim1, Fanca, Dnal1,
Zdhhc5, Lama5, Pdzph1, Lrp6, Dnah5, Cyp19a1, Hoxa10, Fancl, Crb3, Apc, Adamts3, Cmip, Efna5, Plekha8, Rala, Krt2, Kirrel1, Hoxa5, Ces1d, Slc2a9, Sall1, Cys1, Nphp1, Fgf10, Taf4b,
Bmp15, Sh3pxd2a, Kifbp, Tsc2, Rnd3, Aqp2, Ttbk2, Tom1l2, Arhgap35, Nelfa, Dact1, Lzts2, Wdr11, Grhl3, Acvr2b, Ndst1, Tent2, Nek1, Sugct, Bdkrb2, Slc20a2, Xylt2, Bcl2, Esr1, Nucb1,
Runx1, Ccdc88b, Onecut1, Gdnf, Lhb, Stat5a, Fras1, Gata3, Slit3, Glis2, Vdr, Exosc3, Bmp5, Ptch1, Spry1, Pde1a, Lrp2, Atp4a, Agtr2, Prickle1, Fga, Ltbp1, Cbx1, Itga3, Ntmt1,
Coro1c, Ift140, Ucp2, Stk10, Adrm1, Mapk7, Pdcd4, Pkhd1, Gadd45g, Ptgis, Cxcr4, Foxi1, Tbpl2, Tmem216, Akt1, Tiparp, Bmp4, Anks6, Gldc, Glis3, Vhl, Psph, Tulp3, Cmpk1, Bmp10,
Pdcd6ip, C3ar1, Prkag2, Ift88, Gdf9, Pccb, Traf4, Cplane1, Rspo2, Tdrp, Pigv, Dzip1l, Slit2, Chtop, Pax3, Chst11, Mapt, Flcn, Zbtb14, Bbs4, Sdccag8, Rabgap1, Wwtr1, Inpp5e, Cdh5,
Tmem67, Gpc3, Map3k14, Gbx2, Hsf2, Vamp5, Arih2, Porcn, Zdhhc21, Gt(ROSA)26Sor, Trim37, Plcd1, Pdss2, Lgr4, Ttc21b, Chrna3, Ovol1
